Organism: Homo sapiens
Source: ChEA3, ARCHS4 co-expression library
Content: the 300 genes whose expression follows the factor's most closely across public RNA-seq samples

Co-expressed genes (300):
MBNL1 FXYD5 TMED10P2 GAPDHP15 GAPDHP28 WIPF1 TMED10P1 GAPDHP39 GAPDHP67 DOCK2 GRPEL2P2 SERPINB1 PTPRC IKZF1 DOCK8 LCP1 ARHGDIB GAPDHP36 GAPDHP2 B2M FYB1 HCLS1 LCP2 GAPDHP73 EMB
PROS2P FLI1 CD53 CYTIP GAPDHP71 DAPP1 PIK3CG RCSD1 LAPTM5 GMFG GAPDHP61 EVI2B ITGA4 STK4 BTK RASSF5 GAPDHP40 PTPN6 FERMT3 CYLD HLA-E MAX DAZAP2 SRGN INPP5D
PARVG RHOH ARHGAP30 GAPDHP75 P2RY8 TAS2R19 PLEK RGS10 VTI1A LYN CYTH1 SYK NCKAP1L GAPDHP69 NCOA4 IRAG2 RAC2 SPN P2RY10 YPEL5 RAB37 ARHGAP15 STK17B CD28 MRM1
CDC42SE2 CD48 CLEC2B MCL1 IL7R ETS1 HACD4 TRIM22 SAMSN1 ARHGAP45 STX11 GRAP2 BIN2 IL16 STK10 GAPDHP21 SASH3 GVINP1 KLF6 ARHGAP25 PCGF5 OSTF1 CD226 CXCR4 CD37
KLHL6 P2RX1 IL2RG APBB1IP RASGRP2 CLYBL GNA13 MYO1G MSN CCND3 NMI PTPN18 DOCK11 LIMS1 PSTPIP2 CCDC88C CD247 SELL TMEM140 ADAT2 GAPDHP45 GPSM3 SP140 SMCHD1 LGALS3
IL10RA DOCK10 LAT SLC35E4 RGS18 AKNA ADGRE5 MFNG IRAK3 PTPN7 GIMAP6 RBFOX2 CCDC69 ERAP2 UBA7 LRRFIP1 LY75 TAGAP NSMCE2 SEPTIN6 PCED1B MAP3K1 CTSS RASA3 FNBP1
IRF2 TPT1 ITGAL TMC8 PTK2B ERAP1 CSRNP1 CNST SKAP2 TRAF3IP3 GPR174 CASP4 IQGAP2 ACAP1 TAS2R63P GRK2 SEMA4D FAM107B KLF13 ADCY7 STAT6 RIOK3 SSH2 FAM78A PIK3CD
SMAP2 NR3C1 GAPDHP44 DEF6 SP110 TRIM38 RASAL3 ZNF491 NLRC3 ARPC1B FCMR DOK2 LRRC8C CMTM6 IRF1 TAP1 TRANK1 BTN3A1 ATP11B PLCB2 ITSN2 SNAP23 PNRC1 GBP2 TUBB1
EVI2A GNA15 PBXIP1 GIMAP4 PSMB8 NRROS ELF4 PFN2 TXNIP ABI1 CORO1A FMNL1 SP100 BTG1 YWHAE ARHGAP4 EPSTI1 CD84 H2AC6 LPXN TBXAS1 CLEC1B TAGLN2 TC2N ARHGEF6
GAPDHP1 USP15 SELP TRAT1 DPYD CAVIN2 SLFN5 SLC12A6 NT5C3A APOL6 TSC22D3 MPP1 LGALS9 MAP2K3 SLC67A2 CXCR2P1 AKAP13 PTPRCAP STX17 PLEKHA2 PTGS1 CASP8 CRYBG1 CD3E GAPDHP42
RASSF3 RIN3 SLFN14 HLA-A STXBP2 IFI16 ATP2A3 LIMD2 TNFAIP8 TBC1D10C GAPDHP62 LAT2 PIK3IP1 RBL2 CLEC12A GP1BA AOAH CASP1 SLA2 ICAM2 ACRBP RAB8A KDM7A PSD4 MYH10
CARD8 DENND3 PARP8 LSP1 GMIP TNFAIP3 STAT5A RUFY1 ARHGEF1 MCTP2 COQ10B JAK2 CD96 RAP1A GAPDHP64 EMP3 PPP1R16B ARL6IP5 TLR1 ITK LNPEP BANK1 EDEM1 PRKCD UBE2J1

Transcription factor: ELF1 (E74 like ETS transcription factor 1)
